negative regulation of reactive oxygen species metabolic process
Homo sapiens, Gene Ontology annotations

Any process that stops, prevents or reduces the frequency, rate or extent of reactive oxygen species metabolic process.

Identifier: GO:2000378
Synonyms: negative regulation of reactive oxygen species metabolism; negative regulation of ROS metabolic process
Parent terms: is a negative regulation of metabolic process; is a regulation of reactive oxygen species metabolic process
Regulates: negatively regulates reactive oxygen species metabolic process
Child terms with annotated genes: negative regulation of hydrogen peroxide metabolic process (6); negative regulation of superoxide anion generation (1); negative regulation of reactive oxygen species biosynthetic process (23)
Aspect: biological process
Evidence codes: IDA direct assay; IEA electronic annotation; IGI genetic interaction; IMP mutant phenotype; ISS sequence or structural similarity

Genes annotated directly (11):
- BRCA1 (BRCA1 DNA repair associated): involved in, IMP (occurs in endothelial cell of umbilical vein) PMID:23415688
- H19 (H19 imprinted maternally expressed transcript): acts upstream of, IMP (occurs in hepatocyte) PMID:31574452
- MIR675 (microRNA 675): acts upstream of, IDA (occurs in hepatocyte) PMID:31574452
- MMP3 (matrix metallopeptidase 3): involved in, IDA PMID:20969476
- PAX2 (paired box 2): involved in, IDA PMID:17357786
- PINK1 (PTEN induced kinase 1): involved in, IMP PMID:18560593
- PLIN5 (perilipin 5): involved in, ISS; IEA
- PRKN (parkin RBR E3 ubiquitin protein ligase): involved in, IGI with RNF41 PMID:18541373
- SIRT2 (sirtuin 2): involved in, ISS; IEA
- SIRT5 (sirtuin 5): involved in, IDA PMID:24140062
- TFAP2A (transcription factor AP-2 alpha): involved in, IDA PMID:20066163

Genes annotated directly: involved in, IEA (6):
- CRYAB (crystallin alpha B)
- G6PD (glucose-6-phosphate dehydrogenase)
- MAP3K7 (mitogen-activated protein kinase kinase kinase 7)
- MYCN (MYCN proto-oncogene, bHLH transcription factor)
- SIRT3 (sirtuin 3)
- VDAC1 (voltage dependent anion channel 1)

Further genes annotated to more specific terms (26):
- MT3 (metallothionein 3)
- STAT3 (signal transducer and activator of transcription 3)
- PARK7 (Parkinsonism associated deglycase)
- ABCD2 (ATP binding cassette subfamily D member 2)
- ADCY10 (adenylate cyclase 10)
- NDUFC2 (NADH:ubiquinone oxidoreductase subunit C2)
- SLC18A2 (solute carrier family 18 member A2)
- MPV17L (MPV17 mitochondrial inner membrane protein like)
- HP (haptoglobin)
- HDAC6 (histone deacetylase 6)
- INS (insulin)
- MIR181A2 (microRNA 181a-2)
- MIR590 (microRNA 590)
- RHOA (ras homolog family member A)
- PPARA (peroxisome proliferator activated receptor alpha)
- CFLAR (CASP8 and FADD like apoptosis regulator)
- PON3 (paraoxonase 3)
- ABCB7 (ATP binding cassette subfamily B member 7)
- MIR21 (microRNA 21)
- PAGE4 (PAGE family member 4)
- ABCD1 (ATP binding cassette subfamily D member 1)
- HIF1A (hypoxia inducible factor 1 subunit alpha)
- COXFA4L2 (cytochrome c oxidase hypoxia associated subunit FA4L2)
- CA3 (carbonic anhydrase 3)
- TRAP1 (TNF receptor associated protein 1)
- FYN (FYN proto-oncogene, Src family tyrosine kinase)
